Organism: Homo sapiens
Source: Human Phenotype Ontology gene annotations (part 2 of 2)

Genes with this phenotype in their diseases, continued:
- MED12: Lujan-Fryns syndrome (ORPHA:776, frequent); intellectual developmental disorder, X-linked, syndromic, Lujan-Fryns type (OMIM:309520)
- MEG3: Kagami-Ogata syndrome due to maternal 14q32.2 microdeletion (ORPHA:254528, occasional); Kagami-Ogata syndrome due to paternal uniparental disomy of chromosome 14 (ORPHA:96334, frequent)
- MEGF10: MEGF10-related myopathy (OMIM:614399)
- MEGF8: MEGF8-related Carpenter syndrome (OMIM:614976, 1/5)
- MET: osteofibrous dysplasia (OMIM:607278, occasional)
- METTL27: Williams syndrome (ORPHA:904, occasional)
- MFAP5: aortic aneurysm, familial thoracic 9 (OMIM:616166, 2/8)
- MGAT2: MGAT2-congenital disorder of glycosylation (OMIM:212066, 1/3); MGAT2-CDG (ORPHA:79329, occasional)
- MLXIPL: Williams-Beuren syndrome (OMIM:194050, occasional)
- MRAS (muscle RAS oncogene homolog): Noonan syndrome 11 (OMIM:618499, 1/2); Noonan syndrome (ORPHA:648, very frequent)
- MSL2: Karayol-Borroto-Haghshenas neurodevelopmental syndrome (OMIM:620985, 4/28)
- MSTO1: mitochondrial myopathy-cerebellar ataxia-pigmentary retinopathy syndrome (OMIM:617675); Mitochondrial myopathy-cerebellar ataxia-pigmentary retinopathy syndrome (ORPHA:502423, frequent)
- MTX2: mandibuloacral dysplasia progeroid syndrome (OMIM:619127, 1/7)
- MYF5: ophthalmoplegia, external, with rib and vertebral anomalies (OMIM:618155)
- MYH3: Autosomal recessive multiple pterygium syndrome (ORPHA:2990, very frequent)
- MYL2: Congenital fiber-type disproportion myopathy (ORPHA:2020, occasional)
- MYOD1: myopathy, congenital, with diaphragmatic defects, respiratory insufficiency, and dysmorphic facies (OMIM:618975, 1/1)
- MYPN: MYPN-related myopathy (OMIM:617336, 1/4); Cap myopathy (ORPHA:171881, occasional)
- NAA10: microphthalmia, syndromic 1 (OMIM:309800, 4/4); Ogden syndrome (OMIM:300855, 1/8)
- NARS1: neurodevelopmental disorder with microcephaly, impaired language, epilepsy, and gait abnormalities (OMIM:619092, 1/8)
- NCF1: Williams syndrome (ORPHA:904, occasional)
- NEB: Typical nemaline myopathy (ORPHA:171436, occasional)
- NEK1: orofaciodigital syndrome II (OMIM:252100, occasional)
- NF1: Neurofibromatosis type 1 due to NF1 mutation or intragenic deletion (ORPHA:363700, occasional); neurofibromatosis-Noonan syndrome (OMIM:601321, 4/8); neurofibromatosis type 1 (OMIM:162200, 24/439)
- NFIX: Marshall-Smith syndrome (OMIM:602535, 1/2); Malan overgrowth syndrome (ORPHA:420179, frequent); Malan overgrowth syndrome (OMIM:614753, 3/5)
- NIPBL: Cornelia de Lange syndrome (ORPHA:199, occasional)
- NKAP: intellectual developmental disorder, X-linked, syndromic, Hackmann-Di Donato type (OMIM:301039, 1/10)
- NOG (noggin): multiple synostoses syndrome 1 (OMIM:186500)
- NOTCH3: lateral meningocele syndrome (OMIM:130720, 2/5); Lateral meningocele syndrome (ORPHA:2789, frequent)
- NPR3: Boudin-Mortier syndrome (OMIM:619543, 1/4)
- NRAS: Noonan syndrome (ORPHA:648, very frequent); Noonan syndrome 6 (OMIM:613224, 9/13)
- NSD1: Sotos syndrome (ORPHA:821, very rare)
- NUP107: Galloway-Mowat syndrome 7 (OMIM:618348, 1/5)
- NXN (nucleoredoxin): Autosomal recessive Robinow syndrome (ORPHA:1507, frequent)
- OSGEP (O-sialoglycoprotein endopeptidase): Galloway-Mowat syndrome 3 (OMIM:617729, 1/2)
- PACS1: Schuurs-Hoeijmakers syndrome (ORPHA:329224, occasional)
- PAN2: developmental delay with variable cardiac and renal congenital anomalies and dysmorphic facies (OMIM:621384, 1/1)
- PCGF2: turnpenny-fry syndrome (OMIM:618371, 2/13)
- PDHX: pyruvate dehydrogenase E3-binding protein deficiency (OMIM:245349)
- PGAP2: Hyperphosphatasia-intellectual disability syndrome (ORPHA:247262, occasional)
- PGAP3: Hyperphosphatasia-intellectual disability syndrome (ORPHA:247262, occasional)
- PI4KA: Bilateral perisylvian polymicrogyria (ORPHA:98889, occasional)
- PIEZO1: lymphatic malformation 6 (OMIM:616843)
- PIEZO2: Gordon syndrome (OMIM:114300); Gordon syndrome (ORPHA:376, occasional); arthrogryposis- oculomotor limitation-electroretinal anomalies syndrome (OMIM:108145); 2 more
- PIGB (phosphatidylinositol glycan anchor biosynthesis class B): acrofrontofacionasal dysostosis 1 (OMIM:201180, occasional)
- PIGL: CHIME syndrome (OMIM:280000, 1/2); Hyperphosphatasia-intellectual disability syndrome (ORPHA:247262, occasional)
- PIGO: Hyperphosphatasia-intellectual disability syndrome (ORPHA:247262, occasional)
- PIGQ (phosphatidylinositol glycan anchor biosynthesis class Q): developmental and epileptic encephalopathy, 77 (OMIM:618548, 1/1)
- PIGT: multiple congenital anomalies-hypotonia-seizures syndrome 3 (OMIM:615398, 1/4); Intellectual disability-seizures-hypophosphatasia-ophthalmic-skeletal anomalies syndrome (ORPHA:369837, frequent)
- PIGU: glycosylphosphatidylinositol biosynthesis defect 21 (OMIM:618590, 1/5)
- PIGV: Hyperphosphatasia-intellectual disability syndrome (ORPHA:247262, occasional)
- PIGW: Hyperphosphatasia-intellectual disability syndrome (ORPHA:247262, occasional)
- PIGY: Hyperphosphatasia-intellectual disability syndrome (ORPHA:247262, occasional)
- PIK3CA: CLAPO syndrome (ORPHA:168984, occasional); CLOVES syndrome (ORPHA:140944, occasional); Cowden syndrome 5 (OMIM:615108)
- PLOD1: Kyphoscoliotic Ehlers-Danlos syndrome due to lysyl hydroxylase 1 deficiency (ORPHA:1900, occasional)
- PLXND1: congenital heart defects, multiple types, 9 (OMIM:620294, 1/4)
- POLR2A: neurodevelopmental disorder with hypotonia and variable intellectual and behavioral abnormalities (OMIM:618603, 3/15)
- PPIB: osteogenesis imperfecta type 9 (OMIM:259440)
- PPP1CB: Noonan syndrome-like disorder with loose anagen hair (ORPHA:2701, frequent); Noonan syndrome-like disorder with loose anagen hair 2 (OMIM:617506, 4/7)
- PPP1R15B: Primary microcephaly-mild intellectual disability-young-onset diabetes syndrome (ORPHA:391408, occasional); microcephaly, short stature, and impaired glucose metabolism 2 (OMIM:616817)
- PPP2R1A: Houge-Janssens syndrome 2 (OMIM:616362, 1/3); Houge-Janssens syndrome type 2 (ORPHA:457284, occasional)
- PQBP1: Renpenning syndrome (OMIM:309500, 1/15)
- PROKR2: hypogonadotropic hypogonadism 3 with or without anosmia (OMIM:244200, 2/10)
- PRR12: neuroocular syndrome 1 (OMIM:619539, 1/3)
- PTBP1: STAD syndrome (OMIM:621495, 2/23)
- PTCH1: Monosomy 9q22.3 syndrome (ORPHA:77301, very frequent)
- PTEN: Bannayan-Riley-Ruvalcaba syndrome (ORPHA:109, frequent); Cowden syndrome (ORPHA:201, occasional); Cowden syndrome 1 (OMIM:158350)
- PTPN11: Noonan syndrome with multiple lentigines (ORPHA:500, frequent); Noonan syndrome (ORPHA:648, very frequent); LEOPARD syndrome 1 (OMIM:151100)
- PUF60: Intellectual disability-cardiac anomalies-short stature-joint laxity syndrome (ORPHA:508498, occasional); 8q24.3 microdeletion syndrome (ORPHA:508488, occasional)
- PUM1: neurodevelopmental disorder with motor abnormalities, seizures, and facial dysmorphism (OMIM:620719, 1/1)
- PYCR1: autosomal recessive cutis laxa type 2B (OMIM:612940, 3/9)
- PYROXD1: myofibrillar myopathy 8 (OMIM:617258, 2/9)
- RAB3GAP2: Martsolf syndrome 1 (OMIM:212720)
- RAB5IF: craniofacial dysmorphism, skeletal anomalies, and impaired intellectual development syndrome 2 (OMIM:616994, 1/1)
- RAD21: Cornelia de Lange syndrome (ORPHA:199, occasional)
- RAF1: Noonan syndrome with multiple lentigines (ORPHA:500, frequent); Noonan syndrome (ORPHA:648, very frequent)
- RASA2 (RAS p21 protein activator 2): Noonan syndrome (ORPHA:648, very frequent)
- RBM10: TARP syndrome (OMIM:311900, occasional); TARP syndrome (ORPHA:2886, very rare)
- REL: 2p15p16.1 microdeletion syndrome (ORPHA:261349, occasional)
- RET (ret proto-oncogene): multiple endocrine neoplasia type 2B (OMIM:162300)
- RFC2: Williams syndrome (ORPHA:904, occasional)
- RIN2: RIN2 syndrome (OMIM:613075, 2/3)
- RIT1: Noonan syndrome (ORPHA:648, very frequent)
- RMP64: anauxetic dysplasia 3 (OMIM:618853, 3/3)
- RNU5B-1: neurodevelopmental disorder with seizures and joint laxity (OMIM:621302, 4/9)
- ROR2: Autosomal recessive Robinow syndrome (ORPHA:1507, frequent); autosomal recessive Robinow syndrome (OMIM:268310, 10/21)
- RPL17: Diamond-Blackfan anemia 22 (OMIM:621262, 1/10)
- RPS6KA3: Coffin-Lowry syndrome (OMIM:303600); Symptomatic form of Coffin-Lowry syndrome in female carriers (ORPHA:276630, occasional); Coffin-Lowry syndrome (ORPHA:192, very frequent)
- RRAS: Noonan syndrome (ORPHA:648, very frequent)
- RRAS2: noonan syndrome 12 (OMIM:618624, 1/9); Noonan syndrome (ORPHA:648, very frequent)
- RTL1: Kagami-Ogata syndrome due to maternal 14q32.2 microdeletion (ORPHA:254528, occasional); Kagami-Ogata syndrome due to paternal uniparental disomy of chromosome 14 (ORPHA:96334, frequent)
- SCAF4: Fliedner-Zweier syndrome (OMIM:620511, 1/9)
- SCARF2: van den Ende-Gupta syndrome (OMIM:600920)
- SCN4A: congenital myopathy 22A, classic (OMIM:620351, 4/7); congenital myopathy 22B (OMIM:620369, 2/10)
- SEC24D: Cole-Carpenter syndrome 2 (OMIM:616294, 1/1)
- SEL1L (SEL1L adaptor subunit of SYVN1 ubiquitin ligase): neurodevelopmental disorder with hypotonia, poor growth, dysmorphic facies, and agammaglobulinemia (OMIM:621068, 1/4); progressive ataxia absent speech neurodevelopmental disorder with poor growth and dysmorphic facies (OMIM:621067, 1/3)
- SELENON: Congenital fiber-type disproportion myopathy (ORPHA:2020, occasional)
- SH3PXD2B: Frank-Ter Haar syndrome (OMIM:249420)
- SHOC2: Noonan syndrome-like disorder with loose anagen hair (ORPHA:2701, frequent)
- SIK3: spondyloepimetaphyseal dysplasia, Krakow type (OMIM:618162, 2/2)
- SKI: Shprintzen-Goldberg syndrome (ORPHA:2462, frequent); Shprintzen-Goldberg syndrome (OMIM:182212)
- SLC16A2: Allan-Herndon-Dudley syndrome (OMIM:300523); Allan-Herndon-Dudley syndrome (ORPHA:59, frequent)
- SLC2A10: arterial tortuosity syndrome (OMIM:208050, 3/15)
- SLC37A4: congenital disorder of glycosylation, type IIw (OMIM:619525, 1/1)
- SLC9A6: Christianson syndrome (ORPHA:85278, frequent)
- SMAD2 (SMAD family member 2): Loeys-Dietz syndrome (ORPHA:60030, occasional)
- SMAD3: Aneurysm-osteoarthritis syndrome (ORPHA:284984, occasional); Loeys-Dietz syndrome (ORPHA:60030, occasional)
- SMC1A (structural maintenance of chromosomes 1A): Cornelia de Lange syndrome (ORPHA:199, occasional)
- SMC3: Cornelia de Lange syndrome (ORPHA:199, occasional)
- SMCHD1: Facioscapulohumeral dystrophy (ORPHA:269, frequent)
- SMS: X-linked intellectual disability, Snyder type (ORPHA:3063, very rare); intellectual developmental disorder, X-linked, syndromic, Snyder-Robinson type (OMIM:309583, 2/2)
- SOS1: Noonan syndrome 4 (OMIM:610733, 1/1); Noonan syndrome (ORPHA:648, very frequent)
- SOS2: Noonan syndrome (ORPHA:648, very frequent)
- SOX10: Waardenburg syndrome type 2E (OMIM:611584)
- SPECC1L: SPECC1L-related hypertelorism syndrome (ORPHA:1519, occasional)
- SPRED1: Legius syndrome (OMIM:611431, 3/40)
- SPRED2: Noonan syndrome 14 (OMIM:619745, 4/4); Noonan syndrome (ORPHA:648, very frequent)
- SPRTN: progeroid features-hepatocellular carcinoma predisposition syndrome (OMIM:616200)
- SRPX2: Bilateral perisylvian polymicrogyria (ORPHA:98889, occasional)
- SRY: 45,X/46,XY mixed gonadal dysgenesis (ORPHA:1772, occasional)
- STX1A: Williams syndrome (ORPHA:904, occasional)
- SYNE1: Autosomal dominant Emery-Dreifuss muscular dystrophy (ORPHA:98853, very frequent)
- SYNE2: Autosomal dominant Emery-Dreifuss muscular dystrophy (ORPHA:98853, very frequent)
- TAF1: intellectual developmental disorder, X-linked, syndromic 33 (OMIM:300966, 2/7)
- TBCB: neurodevelopmental disorder with behavioral abnormalities and childhood-onset spastic paraplegia (OMIM:621382, 1/1)
- TBCD: Early-onset progressive diffuse brain atrophy-microcephaly-muscle weakness-optic atrophy syndrome (ORPHA:496641, very rare)
- TBCK: TBCK-related encephalopathy-severe hypotonia-craniofacial dysmorphism syndrome (ORPHA:488632, occasional); hypotonia, infantile, with psychomotor retardation and characteristic facies 3 (OMIM:616900, 1/1)
- TBL2 (transducin beta like 2): Williams syndrome (ORPHA:904, occasional)
- TBX5: Holt-Oram syndrome (ORPHA:392, occasional); Holt-Oram syndrome (OMIM:142900, 24/61)
- TCTN3: orofaciodigital syndrome IV (OMIM:258860)
- TELO2 (telomere maintenance 2): TELO2-related intellectual disability-neurodevelopmental disorder (OMIM:616954, 1/6)
- TGDS (TDP-glucose 4,6-dehydratase): Catel-Manzke syndrome (OMIM:616145); Pierre-Robin sequence-Manzke dysostosis-clinodactyly of the index finger syndrome (ORPHA:1388, occasional)
- TGFB2: Loeys-Dietz syndrome (ORPHA:60030, occasional)
- TGFB3: Loeys-Dietz syndrome (ORPHA:60030, occasional); Rienhoff syndrome (OMIM:615582, 13/45)
- TGFBR1 (transforming growth factor beta receptor 1): Loeys-Dietz syndrome 1 (OMIM:609192, 1/1); Loeys-Dietz syndrome (ORPHA:60030, occasional)
- TGFBR2: Loeys-Dietz syndrome 2 (OMIM:610168, 13/16); Loeys-Dietz syndrome (ORPHA:60030, occasional)
- THSD4: aortic aneurysm, familial thoracic 12 (OMIM:619825, 1/8)
- TMCO1: craniofacial dysmorphism, skeletal anomalies, and impaired intellectual development 1 (OMIM:213980, 9/11)
- TMEM270 (transmembrane protein 270): Williams syndrome (ORPHA:904, occasional)
- TMEM43: Autosomal dominant Emery-Dreifuss muscular dystrophy (ORPHA:98853, very frequent)
- TMEM94: intellectual developmental disorder with cardiac defects and dysmorphic facies (OMIM:618316, 2/10)
- TPM2: Typical nemaline myopathy (ORPHA:171436, occasional); Cap myopathy (ORPHA:171881, occasional); Congenital fiber-type disproportion myopathy (ORPHA:2020, occasional)
- TPM3: congenital myopathy 4B, autosomal recessive (OMIM:609284); Cap myopathy (ORPHA:171881, occasional); Congenital fiber-type disproportion myopathy (ORPHA:2020, occasional)
- TRIO: intellectual developmental disorder, autosomal dominant 44, with microcephaly (OMIM:617061, 1/4); Micrognathia-recurrent infections-behavioral abnormalities-mild intellectual disability syndrome (ORPHA:476126, occasional)
- TRIP4: congenital muscular dystrophy-respiratory failure-skin abnormalities-joint hyperlaxity syndrome (OMIM:617066, 2/4); Congenital muscular dystrophy-respiratory failure-skin abnormalities-joint hyperlaxity syndrome (ORPHA:486815, frequent)
- TRMT10A: Primary microcephaly-mild intellectual disability-young-onset diabetes syndrome (ORPHA:391408, occasional)
- TRPM3: neurodevelopmental disorder with hypotonia, dysmorphic facies, and skeletal anomalies, with or without seizures (OMIM:620224, 1/7)
- TUBB: skin creases, congenital symmetric circumferential, 1 (OMIM:156610, occasional)
- UPF3B (UPF3B regulator of nonsense mediated mRNA decay): Lujan-Fryns syndrome (ORPHA:776, frequent); intellectual developmental disorder, X-linked, syndromic 14 (OMIM:300676, 2/11)
- VPS13B: Cohen syndrome (ORPHA:193, occasional)
- VPS33A: mucopolysaccharidosis-plus syndrome (OMIM:617303, 1/2)
- VPS37D: Williams syndrome (ORPHA:904, occasional)
- WBP11: vertebral, cardiac, tracheoesophageal, renal, and limb defects (OMIM:619227, 1/7)
- WDR11: intellectual developmental disorder, autosomal recessive 78 (OMIM:620237, 1/6)
- WDR19: Cranioectodermal dysplasia (ORPHA:1515, frequent); cranioectodermal dysplasia 4 (OMIM:614378, 2/2)
- WDR35: Cranioectodermal dysplasia (ORPHA:1515, frequent); cranioectodermal dysplasia 2 (OMIM:613610, 2/2)
- WNT5A: autosomal dominant Robinow syndrome 1 (OMIM:180700); Autosomal dominant Robinow syndrome (ORPHA:3107, frequent)
- XPO1: 2p15p16.1 microdeletion syndrome (ORPHA:261349, occasional)
- XYLT1: Desbuquois dysplasia 2 (OMIM:615777, 2/7)
- ZBTB20: Primrose syndrome (OMIM:259050); Intellectual disability-cataracts-calcified pinnae-myopathy syndrome (ORPHA:3042, frequent)
- ZDHHC9: Lujan-Fryns syndrome (ORPHA:776, frequent)
- ZEB2: Mowat-Wilson syndrome (OMIM:235730); Mowat-Wilson syndrome due to a ZEB2 point mutation (ORPHA:261552, occasional); Mowat-Wilson syndrome due to monosomy 2q22 (ORPHA:261537, occasional)
- ZFX: intellectual developmental disorder, X-linked, syndromic 37 (OMIM:301118, 3/18)
- ZMIZ1: neurodevelopmental disorder with dysmorphic facies and distal skeletal anomalies (OMIM:618659, 1/17)

Genes in whose patients this phenotype was looked for and not seen (4):
- EMILIN1 (elastin microfibril interfacer 1): arterial tortuosity-bone fragility syndrome (OMIM:620908, 0/6)
- ERI1 : Hoxha-Aliu syndrome (OMIM:620662, 0/2)
- RNU2-2 (RNA, U2 small nuclear 2): developmental and epileptic encephalopathy 119 (OMIM:621304, 0/7)
- RNU4-2 (RNA, U4 small nuclear 2): neurodevelopmental disorder with hypotonia, brain anomalies, distinctive facies, and absent language (OMIM:620851, 0/11)

Further genes annotated to more specific terms (1):
FBXO11

Phenotype: Pectus excavatum
A defect of the chest wall characterized by a depression of the sternum, giving the chest ("pectus") a caved-in ("excavatum") appearance.
Identifier: HP:0000767
Synonyms: Funnel chest
Parent terms: is a Abnormal sternum morphology
Child terms with annotated genes: Pectus excavatum of inferior sternum (6)
